microRNA set: AP000769.4
Species: Homo sapiens
Database: miEAA, NPInter mature

microRNAs (1):
- hsa-miR-106a-3p
